Set: GOBP_REGULATION_OF_TOLL_LIKE_RECEPTOR_7_SIGNALING_PATHWAY
Species: Mus musculus
Database: MSigDB 2026.2.Mm, GO biological process
Description: regulation of toll-like receptor 7 signaling pathway
Exact source: GO:0034155

Members (7):
- Ddx3x (DEAD box helicase 3, X-linked)
- Pld4 (phospholipase D family member 4)
- Ptpn22 (protein tyrosine phosphatase, non-receptor type 22 (lymphoid))
- Rsad2 (radical S-adenosyl methionine domain containing 2)
- Slc15a4 (solute carrier family 15, member 4)
- Tasl (TLR adaptor interacting with endolysosomal SLC15A4)
- Treml4 (triggering receptor expressed on myeloid cells-like 4)
